Organism: Rattus norvegicus
Source: Rat Genome Database disease ontology annotations
Evidence codes: ISO sequence orthology

Genes annotated directly (3):
- C1qa (complement C1q A chain): ISO from ClinVar PMID:21654842
- C1qb (complement C1q B chain): ISO from ClinVar PMID:17513176
- C1qc (complement C1q C chain): ISO from ClinVar PMID:20635792

Disease: C1q Deficiency
Identifier: DOID:9007516
Synonyms: C1QD; Complement Component C1q Deficiency
Parent terms: is a glomerulonephritis; is a primary immunodeficiency disease; is a Skin Abnormalities; is a systemic lupus erythematosus
Child terms with annotated genes: C1q Deficiency 1 (2); C1q Deficiency 2 (1); C1q Deficiency 3 (1)
